Organism: Homo sapiens
Source: GenCC gene-disease validity submissions

Genes (1):
- OTULIN (OTU deubiquitinase with linear linkage specificity): limited (autosomal dominant, Ambry Genetics)

Disease: hereditary periodic fever syndrome
Identifier: MONDO:0017953
